Oxidoreductase-coupled translocases (TRNL-OXR)
Drosophila melanogaster, FlyBase gene groups

Identifier: FBgg0001721
Parent terms: subgroup of Translocases (TRNL)
Child terms with annotated genes: Mitochondrial complex iii - core subunits (MCIII-C) (4); Mitochondrial complex iv - core subunits (MCIV-C) (3); Cytochromes b561 (CYB561) (8); Mitochondrial complex i - core subunits (MCI-C) (19)

Mitochondrial complex iii - core subunits (MCIII-C) (4):
Cyt-c1, Cyt-c1L, RFeSP, mt:Cyt-b

Mitochondrial complex iv - core subunits (MCIV-C) (3):
- mt:CoI (mitochondrial Cytochrome c oxidase subunit I)
- mt:CoII (mitochondrial Cytochrome c oxidase subunit II)
- mt:CoIII (mitochondrial Cytochrome c oxidase subunit III)

Cytochromes b561 (CYB561) (8):
- CG10165 (uncharacterized protein)
- CG10337 (uncharacterized protein)
- CG1275 (uncharacterized protein)
- CG13077 (uncharacterized protein)
- CG13078 (uncharacterized protein)
- CG3592 (uncharacterized protein)
- CG8399 (uncharacterized protein)
- nemy (no extended memory)

Mitochondrial complex i - core subunits (MCI-C) (19):
mt:ND4L ND-23 ND-24L mt:ND5 mt:ND4 ND-49L mt:ND1 ND-51L2 ND-20 mt:ND2 ND-20L ND-24 mt:ND6 ND-51 ND-75 ND-30 mt:ND3 ND-51L1 ND-49
